Familial pulmonary arterial hypertension
Homo sapiens, DisGeNET, all sources

UMLS: C1701939
Class: Disease or Syndrome

Score 0.3 or more (8):
BMPR2, KCNK3, ACVRL1, CAV1, ENG, SMAD9, TBX4, EIF2AK4

Score below 0.1, mostly text-mined (4):
SMAD2, PAH, TGFB1, THBS1
